Organism: Mus musculus
Source: miEAA, GO Annotations indirect mature

microRNAs (68):
- mmu-miR-106a-5p
- mmu-miR-106b-5p
- mmu-miR-10a-5p
- mmu-miR-10b-5p
- mmu-miR-1195
- mmu-miR-124-3p
- mmu-miR-139-5p
- mmu-miR-145a-5p
- mmu-miR-150-5p
- mmu-miR-15a-5p
- mmu-miR-17-5p
- mmu-miR-181a-5p
- mmu-miR-192-5p
- mmu-miR-203-3p
- mmu-miR-208a-5p
- mmu-miR-20a-5p
- mmu-miR-20b-5p
- mmu-miR-211-5p
- mmu-miR-27a-3p
- mmu-miR-297a-5p
- mmu-miR-298-5p
- mmu-miR-301b-3p
- mmu-miR-3064-5p
- mmu-miR-3076-3p
- mmu-miR-3082-3p
- mmu-miR-3082-5p
- mmu-miR-3085-3p
- mmu-miR-3087-3p
- mmu-miR-3089-5p
- mmu-miR-30a-5p
- mmu-miR-30e-5p
- mmu-miR-3102-3p
- mmu-miR-3104-5p
- mmu-miR-3108-5p
- mmu-miR-3112-5p
- mmu-miR-329-3p
- mmu-miR-339-5p
- mmu-miR-340-5p
- mmu-miR-344f-3p
- mmu-miR-3470b
- mmu-miR-34a-5p
- mmu-miR-362-3p
- mmu-miR-376b-3p
- mmu-miR-381-3p
- mmu-miR-466f-3p
- mmu-miR-466i-3p
- mmu-miR-466l-3p
- mmu-miR-466m-3p
- mmu-miR-466o-3p
- mmu-miR-466q
- mmu-miR-467b-5p
- mmu-miR-467c-5p
- mmu-miR-467d-5p
- mmu-miR-467e-5p
- mmu-miR-467h
- mmu-miR-509-5p
- mmu-miR-5101
- mmu-miR-5108
- mmu-miR-5127
- mmu-miR-5135
- mmu-miR-539-3p
- mmu-miR-546
- mmu-miR-665-3p
- mmu-miR-680
- mmu-miR-694
- mmu-miR-706
- mmu-miR-7b-5p
- mmu-miR-93-5p

microRNA set: nucleosome (GO:0000786)
